Organism: Macaca mulatta
Source: Gene Ontology annotations
Aspect: molecular function
Evidence codes: IBA biological aspect of ancestor; IEA electronic annotation

Genes annotated directly (1):
- FDXR: enables, IBA; IEA

GO term: ferredoxin-NADP+ reductase activity
Catalysis of the reaction: 2 reduced [2Fe-2S]-[ferredoxin] + NADP+ + H+ = 2 oxidized [2Fe-2S]-[ferredoxin] + NADPH.
Identifier: GO:0004324
Synonyms: ferredoxin-NADP reductase activity
Parent terms: is a ferredoxin-[NAD(P)H] reductase activity
